Phenotype: abnormal ovarian follicle number
Species: Mus musculus
Database: Mouse Genome Informatics, Mammalian Phenotype annotations of single-gene genotypes
Description: abnormal numbers of spheroid cell aggregations in the ovary
Identifier: MP:0008871
Parent terms: is a abnormal ovarian follicle morphology
Child terms with annotated genes: decreased mature ovarian follicle number (68); absent ovarian follicles (49); increased mature ovarian follicle number (4); abnormal primordial ovarian follicle number (49); abnormal primary ovarian follicle number (31); abnormal tertiary ovarian follicle number (45); increased atretic ovarian follicle number (28); abnormal secondary ovarian follicle number (36)

Genes whose perturbation gives this phenotype (27):
- Mei4 (meiotic double-stranded break formation protein 4): Mei4<tm1Bdm>/Mei4<tm1Bdm> PMID:20551173
- Kit (Kit proto-oncogene receptor tyrosine kinase): Kit<W-42J>/Kit<+> PMID:7274658; Kit<W-44J>/Kit<W-44J> PMID:7274658; Kit<tm1Alf>/Kit<+> PMID:11226047; 13 more
- Mcm9 (minichromosome maintenance 9 homologous recombination repair factor): Mcm9<Gt(XG743)Byg>/Mcm9<Gt(XG743)Byg> PMID:21987787
- Eef2k (eukaryotic elongation factor-2 kinase): Eef2k<tm1Agry>/Eef2k<tm1Agry> PMID:24582807
- Tbpl2 (TATA box binding protein like 2): Tbpl2<tm1.1Lzt>/Tbpl2<tm1.1Lzt> PMID:19759265
- Fmr1 (fragile X messenger ribonucleoprotein 1): Fmr1<tm1Usdn>/Fmr1<tm1Usdn> PMID:22470123
- Sohlh2 (spermatogenesis and oogenesis specific basic helix-loop-helix 2): Sohlh2<tm1Rajk>/Sohlh2<tm1Rajk> PMID:18753606
- Gja1 (gap junction protein, alpha 1): Gja1<tm7(Gja2)Kwi>/Gja1<tm7(Gja2)Kwi> PMID:17408477
- Gclm (glutamate-cysteine ligase, modifier subunit): Gclm<tm1Tjka>/Gclm<tm1Tjka> PMID:26083875
- Galt (galactose-1-phosphate uridyl transferase): Galt<Gt(E285B04)Wrst>/Galt<Gt(E285B04)Wrst> PMID:24549051
- Ranbp9 (RAN binding protein 9): Ranbp9<Gt(RHA056)Byg>/Ranbp9<Gt(RHA056)Byg> PMID:21561988
- Hfm1 (helicase for meiosis 1): Hfm1<Gt(OST347241)Lex>/Hfm1<Gt(OST347241)Lex> PMID:23555294
- Cbs (cystathionine beta-synthase): Cbs<tm1Unc>/Cbs<tm1Unc> PMID:16984962
- Brme1 (break repair meiotic recombinase recruitment factor 1): Brme1<em1Amp>/Brme1<em1Amp> PMID:32845237
- Gadd45g (growth arrest and DNA-damage-inducible 45 gamma): Gadd45g<tm1Jni>/Gadd45g<tm1Jni> PMID:23102580
- Fancf (Fanconi anemia, complementation group F): Fancf<tm1Nki>/Fancf<tm1Nki> PMID:21915857
- Tm9sf5 (transmembrane 9 superfamily member 5): Tm9sf5<em1Dzha>/Tm9sf5<em1Dzha> PMID:34635817
- Trp73 (transformation related protein 73): Trp73<tm1Mak>/Trp73<tm1Mak> PMID:18805989
- Fancd2 (Fanconi anemia, complementation group D2): Fancd2<tm1Hou>/Fancd2<tm1Hou> PMID:12893777
- Pin1 (peptidyl-prolyl cis/trans isomerase, NIMA-interacting 1): Pin1<tm1Tuc>/Pin1<tm1Tuc> PMID:12810604
- Fshr (follicle stimulating hormone receptor): Fshr<tm1Saco>/Fshr<+> PMID:12135868
- Nobox (NOBOX oogenesis homeobox): Nobox<tm1Rajk>/Nobox<tm1Rajk> PMID:15326356
- Faap100 (Fanconi anemia core complex associated protein 100): Faap100<em1Jzc>/Faap100<em1Jzc> PMID:37580696
- Mirc5: Mirc5<tm1Jae>/Mirc5<tm1Jae> PMID:21844366
- 4930447C04Rik (RIKEN cDNA 4930447C04 gene): 4930447C04Rik<em1Amp>/4930447C04Rik<em1Amp> PMID:27796301
- Hsf2bp (heat shock transcription factor 2 binding protein): Hsf2bp<em1Amp>/Hsf2bp<em1Amp> PMID:32845237
- Kif18a (kinesin family member 18A): Kif18a<gcd2>/Kif18a<gcd2> PMID:16822657

Further genes annotated to more specific terms (168):
Abhd2, Acvr2a, Adamts1, Adrm1, Agpat1, Ahr, Amh, Ankrd31, Apc, Aqp4, Arid5b, Asah1, Atm, Atr, Bax, Bcl2l1, Bmi1, Brca2, Brip1, Casp2, Casp3, Cbfa2t2, Ccs, Cdk2, Cdk6,
Cdkn1b, Cdkn1c, Cga, Cpeb3, Crybb2, Csf1, Csf2, Cyp19a1, Cyp27b1, Dazap1, Dazl, Dmc1, E330023G01Rik, Egr1, Elavl2, Esr1, Esr2, Ewsr1, Ezhip, Fads2, Fanca, Fancc, Fancm, Figla, Fos,
Foxl2, Foxo3, Fshb, Fst, Fzd1, Gas2, Gdf9, Ggt1, Ghr, Gmnc, Gnrhr, Gpr149, Grem2, Helq, Hmmr, Hsf2, Immp2l, Inha, Inhba, Irs2, Kash5, Kiss1, Kiss1r, Kitl, Kl,
Kpna1, Lats1, Lep, Lepr, Lhb, Lhcgr, Lhx8, Lin28a, Mad2l2, Mcm8, Mcph1, Meioc, Meiosin, Msh5, Nbn, Nemp1, Nfe2l2, Nlrp2, Npc1, Nr2c2, Nsmf, Ntrk2, Pabpc1l, Patl2, Pcsk6,
Pcyt1b, Pgr, Polr3h, Prdm9, Prkaa1, Prlr, Prop1, Psmc3ip, Pth2, Ptpn6, Rad21l, Rec114, Rec8, repro14, repro36, Rnf111, Rspo1, Safb, Scai, Scaper, Selenbp1, Sfrp4, Sgpl1, Sh2b1, Slx4,
Smad3, Smc1b, Smpd3, Sod1, Sohlh1, Sox3, Spata22, Spo11, Sry, Stk35, Stra8, Sun1, Swsap1, Syce1, Syce3, Sycp1, Sycp2l, Taf4b, Terb1, Terb2, Tex12, Tgfbr3l, Tial1, Tiparp, Tmco1,
Tnfaip3, Top6bl, Trip13, Ubb, Uchl1, Vdr, Vgf, Vrk1, Wdr11, Ythdc2, Zc3hc1, Zcchc8, Zcwpw1, Zfx, Zglp1, Zp2, Zp3, Zswim7
